GO term: negative regulation of telomere maintenance
Species: Mus musculus
Database: Gene Ontology annotations
Description: Any process that stops, prevents, or reduces the frequency, rate or extent of a process that affects and monitors the activity of telomeric proteins and the length of telomeric DNA.
Identifier: GO:0032205
Synonyms: down regulation of telomere maintenance; down-regulation of telomere maintenance; downregulation of telomere maintenance
Parent terms: is a regulation of telomere maintenance; is a negative regulation of DNA metabolic process; is a negative regulation of chromosome organization
Regulates: negatively regulates telomere maintenance
Child terms with annotated genes: negative regulation of telomere maintenance via recombination (1); negative regulation of telomere capping (7); negative regulation of telomere maintenance via telomere lengthening (26); negative regulation of telomere maintenance in response to DNA damage (3); negative regulation of telomeric loop disassembly (2)
Aspect: biological process
Evidence codes: IDA direct assay; IEA electronic annotation; ISO sequence orthology

Genes annotated directly (2):
- Src (src proto-oncogene, non-receptor tyrosine kinase): acts upstream of, ISO
- Tinf2 (Terf1 (TRF1)-interacting nuclear factor 2): acts upstream of or within, IDA PMID:12676566

Genes annotated directly: involved in, IEA; ISO (4):
Terf2ip Ercc1 Terf2 Ercc4

Further genes annotated to more specific terms (28):
- Acd (adrenocortical dysplasia)
- Atm (ataxia telangiectasia mutated)
- Ctc1 (CTS telomere maintenance complex component 1)
- Dcp2 (decapping mRNA 2)
- Exosc10 (exosome component 10)
- Gnl3l (guanine nucleotide binding protein nucleolar 3 like)
- Hnrnpa1 (heterogeneous nuclear ribonucleoprotein A1)
- Hnrnpu (heterogeneous nuclear ribonucleoprotein U)
- Mcrs1 (microspherule protein 1)
- Nat10 (N-acetyltransferase 10)
- Nbn (nibrin)
- Parp1 (poly (ADP-ribose) polymerase family, member 1)
- Pif1 (PIF1 5'-to-3' DNA helicase)
- Pinx1 (PIN2/TERF1 interacting, telomerase inhibitor 1)
- Pml (promyelocytic leukemia)
- Pot1a (protection of telomeres 1A)
- Pot1b (protection of telomeres 1B)
- Rad50 (RAD50 double strand break repair protein)
- Rtel1 (regulator of telomere elongation helicase 1)
- Slx4 (SLX4 structure-specific endonuclease subunit)
- Smg6 (SMG6 nonsense mediated mRNA decay factor)
- Stn1 (STN1, CST complex subunit)
- Ten1 (TEN1 telomerase capping complex subunit)
- Tent4b (terminal nucleotidyltransferase 4B)
- Terf1 (telomeric repeat binding factor 1)
- Tnks (tankyrase, TRF1-interacting ankyrin-related ADP-ribose polymerase)
- Tnks2 (tankyrase, TRF1-interacting ankyrin-related ADP-ribose polymerase 2)
- Trp53 (transformation related protein 53)
